GO term: protein localization to astral microtubule
Species: Xenopus tropicalis
Database: Gene Ontology annotations
Description: A process in which a protein is transported to, or maintained in, a location within an astral microtubule.
Identifier: GO:1902888
Synonyms: protein localisation in astral microtubule; protein localisation to astral microtubule; protein localization in astral microtubule
Parent terms: is a protein localization to spindle microtubule; is a protein localization to cytoplasmic microtubule
Aspect: biological process
Evidence codes: ISS sequence or structural similarity

Genes annotated directly (1):
- mapre1 (microtubule associated protein RP/EB family member 1): acts upstream of or within, ISS
